# dipeptide transport

Organism: Rattus norvegicus
Source: Gene Ontology annotations
Aspect: biological process
Evidence codes: IDA direct assay; ISO sequence orthology

The directed movement of a dipeptide, a combination of two amino acids by means of a peptide (-CO-NH-) link, into, out of or within a cell, or between cells, by means of some agent such as a transporter or pore.

Genes annotated directly (1):
- Slc15a2 (solute carrier family 15 member 2): involved in, IDA PMID:10636865; ISO

Further genes annotated to more specific terms (5):
- Slc15a4 (solute carrier family 15 member 4)
- Mfsd1 (major facilitator superfamily domain containing 1)
- Slc15a1 (solute carrier family 15 member 1)
- Slc15a3 (solute carrier family 15 member 3)
- Slc7a11 (solute carrier family 7 member 11)

Identifier: GO:0042938
Parent terms: is a oligopeptide transport
Child terms with annotated genes: dipeptide transmembrane transport (6)
